ZFP3 (ZFP3 zinc finger protein)
Homo sapiens, ChEA3 tissue library, colon

Content: genes co-expressed with the factor in samples of this tissue

Co-expressed genes (300):
NXPE2, TMEM238L, FAM120AOS, RMDN2, TMPRSS4, MPC1, WASL, BLNK, ATG5, LMBRD1, RP11-599B13.6, FDX1, TLDC2, WDR48, SMPDL3A, FRMD1, IL10RB, RNASEL, PTGER2, ACTR3C, SSBP2, OCEL1, COX7B, PMS2P7, RBKS,
CCL28, DHRSX, TMEM11, TSPAN7, ATP5PO, ZDHHC13, LXN, ANKS4B, ZNRF2, ARV1, POLD4, SPIN2B, SEMA6A, PDSS2, GLYCTK, DEGS2, CRBN, TMEM171, NCK1, RAB19, CHMP2B, METTL25, LEMD3, HIC1, COMMD3-BMI1,
CIDECP1, ACAA2, TIMM10B, ACBD3, KRTCAP2, GPR160, TNFSF10, SGK3, NDRG2, LAMTOR1, TAPBPL, PLSCR1, TAOK3, CYP39A1, SEMA6D, CCL8, SLC25A38, PRR34, P2RY6, MGST2, PRRT3, ZXDA, ZNF682, NUDT12, AGK,
CES2, SLC25A20, NHSL1, TYROBP, RNLS, TM9SF1, CPT2, NDUFA12, GGT6, ATOH1, TUBAL3, PRIMPOL, GANC, RP11-1021N1.1, TMEM72, ABI3, MARK2, RABL3, RIOK3, ETFDH, ENTPD5, HSD17B1, ADAMDEC1, RBM45, BTD,
ADTRP, AP5M1, RP5-862P8.3, CIAPIN1, AP3S2, MAP2K6, MFSD6L, PBLD, PCDH19, PNPLA7, RFFL, SCAMP2, MRPS6, HEATR3, HGH1, PLA2G10, SPDEF, NAAA, RP11-255H23.2, VRK3, DCAF6, TCN2, LRIG3, RABAC1, CISD1,
RNF146, C9orf152, MAIP1, RNASE1, ZNF69, RWDD3, BOLA2, MS4A4A, CXCR3, CTSC, ZNF767P, ERICH1, CDK2AP2, SPTSSA, SIK3, ARMCX4, RNPC3, IFIH1, NXPE1, CASP9, SIGIRR, DIP2C-AS1, SLC51B, PRR15L, SERPINA6,
PCTP, TSPO, TEFM, SPSB1, SOX30, SENP8, MOGAT2, RAD52, ELMO3, WDR20, DHRS7, NOXO1, SLC52A3, SDHAP1, TECR, DHRS7B, FCER1G, PIGR, FMOD, CAPN13, KIAA0513, NXPE4, AC104532.2, RDH5, FXYD1,
PCSK1N, RNF5, PMS2P4, SMAP1, TRIM3, HEPACAM2, USP30, IP6K2, ZNF771, P2RY10, B3GNT8, SCFD1, FUT6, NR3C2, ABCC6P1, CTD-2006C1.13, TAB1, COMMD5, ZSWIM4, DDC, AUP1, ATP6V1G1, POLR3GL, R3HCC1L, ZNF606,
CEACAM7, MTRES1, DMRTA1, PIP5K1B, CARMIL1, ASTE1, OXNAD1, GFOD1, TANGO2, CRB3, CXCL14, GALT, HAPLN1, BCL2L2-PABPN1, GPR35, TAPBP, SLC25A5, FAAH, BCL2L14, SUCLG1, NDUFB2, DEDD, ELF2, CRACR2A, ACOX3,
STAM2, HMGN3, IKBKB, HCG4P7, BCL2L10, CD58, FAXDC2, RXRG, SMIM22, FOXD2, MAP10, FUT3, PRMT7, FHIP1B, TPM3P1, ZNF254, STAMBPL1, PGCKA1, RELCH, XYLB, DAO, WDFY1, SLC35E2A, VPS37B, GOLPH3,
CNKSR1, ENTPD8, CDC14A, RP4-613B23.5, RP11-80H5.5, DOP1A, SLC26A6, SUGT1, FMO5, AC138517.6, FEV, SLC25A53, LPAR5, MED30, C1orf210, COX17, PLPP6, CRHBP, SIDT1, PEX16, SHD, FAM177A1, RAB11B, STPG1, ZNF836,
PCDH20, MANSC1, HMGN5, AC011513.3, MED29, PLAGL1, FSAF1, MON1B, BOLA2B, MT1A, GAL3ST2, PIGG, NUDT16L2P, PLPBP, PIP4P2, DPAGT1, GGT5, ABHD13, AC024560.3, ZNF799, TREX1, ZNF414, CAAP1, TMEM53, SMIM12
